Organism: Rattus norvegicus
Source: miEAA, miRBase Seed family mature

microRNAs (2):
- rno-miR-301b-5p
- rno-miR-301a-5p

microRNA set: CUCUGAC
